regulation of hematopoietic stem cell differentiation
Homo sapiens, miEAA, miRPathDB GO Biological process mature

microRNAs (6):
hsa-miR-200a-3p, hsa-miR-27a-3p, hsa-miR-324-5p, hsa-miR-331-3p, hsa-miR-378a-3p, hsa-miR-615-3p
